GO term: primary miRNA binding
Species: Danio rerio
Database: Gene Ontology annotations
Description: Binding to a primary microRNA (pri-miRNA) transcript, an RNA molecule that is processed into a short hairpin-shaped structure called a pre-miRNA and finally into a functional miRNA. Both double-stranded and single-stranded regions of a pri-miRNA are required for binding.
Identifier: GO:0070878
Synonyms: pri-miRNA binding; primary microRNA binding
Parent terms: is a RNA binding
Aspect: molecular function
Evidence codes: IBA biological aspect of ancestor; IEA electronic annotation

Genes annotated directly (1):
- dgcr8 (DGCR8 microprocessor complex subunit): enables, IBA; IEA
